GO term: succinate-CoA ligase (ADP-forming) activity
Species: Xenopus tropicalis
Database: Gene Ontology annotations
Description: Catalysis of the reaction: ATP + succinate + CoA = ADP + succinyl-CoA + phosphate.
Identifier: GO:0004775
Parent terms: is a succinate-CoA ligase activity
Aspect: molecular function
Evidence codes: IBA biological aspect of ancestor; IEA electronic annotation

Genes annotated directly (2):
- sucla2 (succinate-CoA ligase, ADP-forming, beta subunit): enables, IEA; IBA
- suclg1 (succinate-CoA ligase, alpha subunit): enables, IEA; IBA

Shown not to apply (1):
- suclg2 (succinate-CoA ligase, GDP-forming, beta subunit): enables, IBA
